CALCIUM CHANNEL COMPLEX
Homo sapiens, Enrichr library COMPARTMENTS Curated 2025

Set type: proteins located in a subcellular compartment
Resource: https://compartments.jensenlab.org/Search

Genes (68):
AKAP6, ASPH, ATP2A1, CACHD1, CACNA1A, CACNA1B, CACNA1C, CACNA1D, CACNA1E, CACNA1F, CACNA1G, CACNA1H, CACNA1S, CACNA2D1, CACNA2D2, CACNA2D3, CACNA2D4, CACNB1, CACNB2, CACNB3, CACNB4, CACNG1, CACNG2, CACNG3, CACNG4,
CACNG6, CACNG7, CACNG8, CALM1, CALM2, CALM3, CASQ2, CATSPER1, CATSPER2, CATSPER3, CATSPER4, CATSPERB, CATSPERD, CATSPERE, CATSPERG, CATSPERH, CATSPERQ, CATSPERT, CATSPERZ, EFCAB9, ENTHD1, FKBP1B, HSPA2, MCU, MCUB,
MICU1, MICU2, MICU3, ORAI1, PDE4B, PDE4D, PKD1, PKD1L1, PKD2L1, PRKCA, PTPRA, RYR1, RYR2, RYR3, SMDT1, STAC3, TRPC4, TRPC5
